autosomal dominant intellectual developmental disorder type FRA12A
Homo sapiens, Rat Genome Database disease ontology annotations

An autosomal dominant intellectual developmental disorder that has material basis in heterozygous expanded CGG repeat in the 5-prime untranslated region of the DIP2B gene on chromosome 12q13.

Identifier: DOID:0061049
Synonyms: intellectual disability, FRA12A type; mental retardation, FRA12A type
Parent terms: is a autosomal dominant intellectual developmental disorder; is a chromosomal disease
Evidence codes: EXP inferred from experiment; IAGP association of genotype and phenotype

Genes annotated directly (1):
- DIP2B (DIP2 acetate--CoA ligase B (putative)): EXP from CTD; IAGP from ClinVar; IAGP from OMIM; 3 more
